Organism: Homo sapiens
Source: Harmonizome dataset GeneSigDB Published Gene Signatures
Set type: PubMedID
Association: gene-PubMedID associations by PubMedID of publication reporting gene signature
Measurement: association by data aggregation

Genes (25):
ACSL1 AKR1C2 AKR1C4 CALHM2 CDC42EP5 CEBPA CLEC11A DDIT4L EPHX1 FAP G0S2 HLA-DMA HYI IGFBP3 IGFBP6 MFAP2 MMD PCSK5 PLAAT3 POSTN RAP2A RASD1 SCARA3 SLC17A9 TNFRSF11B

Gene set: 18332228-TableS4
Study: PMID:18332228
Link: http://genesigdb.org/genesigdb/signaturedetail.jsp?signatureId=18332228-TableS4
